Organism: Homo sapiens
Source: Enrichr library Rummagene signatures
Set type: gene sets mined from supplementary tables of open-access papers
Resource: https://rummagene.com/

Labelled up (352):
A1CF, ABAT, ABHD12, ACOT8, ACSF2, ACSL6, ACVR1B, ADGRG1, ADNP, AGBL5, AGMAT, AHCY, AIFM3, AK4, AK4P3, ANKEF1, ANO9, AOC1, AP1S1, APCDD1, APMAP, ARFGEF2, ARID3A, ASCL2, ATP10B,
ATP9A, AURKA, AUTS2, AVL9, AXIN2, AZGP1, BCL11A, BMP7, CAB39L, CADPS, CAMK2N1, CAPS2, CASK, CD24, CDCA7, CDH1, CDH17, CDHR1, CDX2, CEACAM1, CEACAM5, CEACAM6, CEACAM7, CEL, CEMIP,
CEP68, CFAP263, CFTR, CHMP4B, CHMP4BP1, CHN2, CKMT2, CLDN1, CLDN15, CLDN3, CLGN, COBLL1, COL9A3, COMMD7, COPG2, CPNE1, CRLS1, CTPS2, CTSL, CTSV, CTTNBP2, CUL4A, CXADR, DACH1, DDC,
DEPDC7, DGAT2, DNAH14, DNAJC6, DPEP1, DSN1, DUS4L, DUSP18, EFNA4, ELAVL2, ENPP3, ENTPD6, EPB41L4B, EPB41L5, EPDR1, EPHB2, ERGIC3, ESF1, ESRP1, ETV4, FABP1, FABP6, FAH, FAM217B, FAM3B,
FAM3D, FANCF, FBXO21, FERMT1, FGFR4, FGGY, FITM2, FNBP1L, FOXA2, FREM2, GALNT6, GAS2, GATAD1, GGH, GINS1, GIPC2, GLCE, GNL3L, GPALPP1, GPR143, GPR15LG, GPR160, GPSM2, GRM8, GTF2IRD1,
GTF3A, GUCY2C, H2AJ, HAUS6, HENMT1, HES6, HILPDA, HLTF, HMGCS2, HNF4A, HPDL, HSDL2, HSPH1, HUNK, ID1, IFT74, IGF2BP2, IGFBP2, IL17RD, IL20RA, IL22RA1, INO80D, IRAK1BP1, IYD, JADE3,
KBTBD7, KCNN4, KCNQ1, KHDRBS3, KIF15, KIZ, KLHL23, KRT23, LAPTM4B, LARGE2, LNX2, LRATD1, LRIF1, LRP11, LRP4, LRRC34, LY75, LY75-CD302, LZTS3, MACC1, MACROD1, MAP7D2, MATR3, MCM8, MEP1A,
MEST, MIMS2, MKKS, MLF1, MUC20, MUC3A, MUC3B, MYB, MYO10, MYRIP, NANP, NEBL, NEK3, NEK5, NELFCD, NFE2L3, NKD1, NKD2, NMNAT3, NOL4L, NOX1, NR1I2, NRN1, OTULINL, PABPC1L,
PAN3, PANK1, PATJ, PCMTD2, PDK3, PFDN4, PFKFB2, PGAP1, PIGT, PIGU, PITX2, PKDCC, PLAGL2, PLCB1, PLCB4, PLEKHB1, PLEKHG4, PM20D2, PMEPA1, POFUT1, PPARG, PPM1H, PPP1R14C, PPP1R14D, PPP1R3D,
PPP2R2C, PRAP1, PRELID3B, PRKAR2A, PRKCI, PRKDC, PRLR, PRMT3, PROSER1, PROX1, PRR15, PRSS8, PRXL2A, PSG1, PSG3, PSG4, PSG6, PSG7, PSG8, PSG9, PSMA7, PSPH, PTCH1, PTPRF, PUS7,
QPCT, QPRT, RAB22A, RAB40A, RAB40AL, RAB40B, RABL6, RAE1, RALGAPB, RALY, RASSF10, RBCK1, RBL1, RCN1, REN, REPS2, RFC3, RLN1, RLN2, RNF128, RNF43, RNLS, ROCK2, RPIA, RRBP1,
RUBCNL, SANBR, SCAI, SCAP, SCD, SDHAF4, SELENBP1, SEMA3C, SEMA5A, SERINC5, SESN1, SH3YL1, SHANK2, SHROOM4, SLC11A2, SLC25A33, SLC2A1, SLC2A12, SLC39A4, SLC3A1, SLC44A3, SLC52A3, SLC5A6, SLX4IP, SMAD9,
SMPX, SNORC, SNTB1, SOWAHA, SPIRE2, SRPK1, STK31, STRBP, SYBU, SYNE4, SYT7, TAF4, TASP1, TCF7, TCFL5, TFCP2L1, TLCD1, TMEM150C, TMEM170B, TMEM209, TMEM8B, TMEM9, TMEM97, TMTC4, TOMM34,
TOP1MT, TOP2A, TP53RK, TPX2, TRIB3, TRIM2, TRMT6, TSPAN6, TTI1, TTPAL, UBE2C, VANGL2, VAPB, VAV3, VIL1, WDR35, WDR77, WFS1, WNK4, WNT11, YAE1, ZDHHC9, ZMYND8, ZNF462, ZNF703,
ZNF704, ZNRF3

Gene list: PMC8932555-pone.0264720.s003.xlsx-immune DEGs-up expr-LRRC2
Study: PMC8932555
